GO term: cerebellar granule cell differentiation
Species: Sus scrofa
Database: Gene Ontology annotations
Description: The process in which neuroblasts acquire specialized structural and/or functional features that characterize the mature cerebellar granule cell. Differentiation includes the processes involved in commitment of a neuroblast to a granule cell fate. A granule cell is a glutamatergic interneuron found in the cerebellar cortex.
Identifier: GO:0021707
Parent terms: is a cell differentiation in hindbrain; is a central nervous system neuron differentiation; is a glutamatergic neuron differentiation; part of cerebellar granular layer formation
Aspect: biological process
Evidence codes: IEA electronic annotation

Genes annotated directly (2):
- PROX1 (prospero homeobox 1): involved in, IEA
- GRID2 (glutamate ionotropic receptor delta type subunit 2): involved in, IEA
